Organism: Homo sapiens
Source: miEAA, miRWalk GO mature

microRNAs (47):
hsa-miR-1-3p, hsa-miR-744-5p, hsa-miR-218-5p, hsa-miR-24-3p, hsa-miR-1226-3p, hsa-miR-149-5p, hsa-miR-1260b, hsa-let-7b-5p, hsa-miR-10a-5p, hsa-miR-7-5p, hsa-miR-15a-5p, hsa-miR-340-5p, hsa-miR-30d-5p, hsa-miR-92a-3p, hsa-miR-484, hsa-miR-19b-3p, hsa-miR-375-3p, hsa-miR-16-5p, hsa-miR-449c-5p, hsa-miR-27a-3p, hsa-miR-210-3p, hsa-miR-92b-3p, hsa-miR-877-3p, hsa-miR-18a-3p, hsa-miR-181a-5p,
hsa-miR-128-3p, hsa-miR-30c-5p, hsa-miR-21-5p, hsa-miR-93-5p, hsa-miR-186-5p, hsa-miR-331-3p, hsa-miR-146b-5p, hsa-miR-192-5p, hsa-miR-30a-5p, hsa-miR-155-5p, hsa-miR-124-3p, hsa-miR-423-5p, hsa-miR-26b-5p, hsa-miR-193b-3p, hsa-miR-29c-3p, hsa-miR-338-3p, hsa-miR-101-3p, hsa-miR-142-3p, hsa-miR-335-5p, hsa-miR-103a-3p, hsa-miR-100-5p, hsa-miR-15b-5p

microRNA set: GO0006654 phosphatidic acid biosynthetic process
